Organism: Homo sapiens
Source: Enrichr library Rare Diseases AutoRIF Gene Lists
Set type: genes associated with a disease
Resource: https://amp.pharm.mssm.edu/geneshot/

Genes (107):
- ABO (ABO, alpha 1-3-N-acetylgalactosaminyltransferase and alpha 1-3-galactosyltransferase)
- ADA (adenosine deaminase)
- ADAMTS13 (ADAM metallopeptidase with thrombospondin type 1 motif 13)
- AGA (aspartylglucosaminidase)
- AIDA (axin interactor, dorsalization associated)
- ALK (ALK receptor tyrosine kinase)
- AMPH (amphiphysin)
- AMT (aminomethyltransferase)
- ANG (angiogenin)
- ANGPT1 (angiopoietin 1)
- APP (amyloid beta precursor protein)
- ATR (ATR checkpoint kinase)
- ATRX (ATRX chromatin remodeler)
- BACH1 (BTB domain and CNC homolog 1)
- BAX (BCL2 associated X, apoptosis regulator)
- BID (BH3 interacting domain death agonist)
- BRCA1 (BRCA1 DNA repair associated)
- C5 (complement C5)
- CAD (carbamoyl-phosphate synthetase 2, aspartate transcarbamylase, and dihydroorotase)
- CARS1 (cysteinyl-tRNA synthetase 1)
- CASP3 (caspase 3)
- CD14 (CD14 molecule)
- CD19 (CD19 molecule)
- CD34 (CD34 molecule)
- CD38 (CD38 molecule)
- CD4 (CD4 molecule)
- CDKL5 (cyclin dependent kinase like 5)
- CRP (C-reactive protein)
- CTRL (chymotrypsin like)
- CXCL2 (C-X-C motif chemokine ligand 2)
- DAXX (death domain associated protein)
- DMD (dystrophin)
- DOCK7 (dedicator of cytokinesis 7)
- DST (dystonin)
- FAP (fibroblast activation protein alpha)
- FAS (Fas cell surface death receptor)
- FEV (FEV transcription factor, ETS family member)
- FGR (FGR proto-oncogene, Src family tyrosine kinase)
- FMR1 (fragile X messenger ribonucleoprotein 1)
- GAN (gigaxonin)
- GPI (glucose-6-phosphate isomerase)
- HBA1 (hemoglobin subunit alpha 1)
- HCCS (holocytochrome c synthase)
- HEBP1 (heme binding protein 1)
- HINT1 (histidine triad nucleotide binding protein 1)
- HLF (HLF transcription factor, PAR bZIP family member)
- HMGB1 (high mobility group box 1)
- HMOX1 (heme oxygenase 1)
- IL10 (interleukin 10)
- IRAK1 (interleukin 1 receptor associated kinase 1)
- IRAK2 (interleukin 1 receptor associated kinase 2)
- ITCH (itchy E3 ubiquitin protein ligase)
- ITGA4 (integrin subunit alpha 4)
- KDR (kinase insert domain receptor)
- KY (kyphoscoliosis peptidase)
- LEPR (leptin receptor)
- LIF (LIF interleukin 6 family cytokine)
- LPA (lipoprotein(a))
- LRP5 (LDL receptor related protein 5)
- LTA (lymphotoxin alpha)
- MARCO (macrophage receptor with collagenous structure)
- MDM2 (MDM2 proto-oncogene)
- MECP2 (methyl-CpG binding protein 2)
- MEN1 (menin 1)
- MIP (major intrinsic protein of lens fiber)
- MTOR (mechanistic target of rapamycin kinase)
- NAV1 (neuron navigator 1)
- NFE2L2 (NFE2 like bZIP transcription factor 2)
- NIN (ninein)
- NODAL (nodal growth differentiation factor)
- NOTO (notochord homeobox)
- NSF (N-ethylmaleimide sensitive factor, vesicle fusing ATPase)
- OFD1 (OFD1 centriole and centriolar satellite protein)
- PALM (paralemmin)
- PARP1 (poly(ADP-ribose) polymerase 1)
- PGP (phosphoglycolate phosphatase)
- PIP (prolactin induced protein)
- PLP1 (proteolipid protein 1)
- POLI (DNA polymerase iota)
- POR (cytochrome p450 oxidoreductase)
- PREP (prolyl endopeptidase)
- PRKN (parkin RBR E3 ubiquitin protein ligase)
- PTEN (phosphatase and tensin homolog)
- PVR (PVR cell adhesion molecule)
- REN (renin)
- RHD (Rh blood group D antigen)
- RHO (rhodopsin)
- RICTOR (RPTOR independent companion of MTOR complex 2)
- RIDA (reactive intermediate imine deaminase A)
- SARAF (store-operated calcium entry associated regulatory factor)
- SARS1 (seryl-tRNA synthetase 1)
- SCD (stearoyl-CoA desaturase)
- SCN1A (sodium voltage-gated channel alpha subunit 1)
- SHBG (sex hormone binding globulin)
- SIRT1 (sirtuin 1)
- ST14 (ST14 transmembrane serine protease matriptase)
- TAT (tyrosine aminotransferase)
- TLE5 (TLE family member 5, transcriptional modulator)
- TLR2 (toll like receptor 2)
- TNF (tumor necrosis factor)
- TP53 (tumor protein p53)
- TPH1 (tryptophan hydroxylase 1)
- TRAF6 (TNF receptor associated factor 6)
- TRH (thyrotropin releasing hormone)
- UBC (ubiquitin C)
- VEGFA (vascular endothelial growth factor A)
- ZIC3 (Zic family zinc finger 3)

Gene set: Arena syndrome
